Disease: myofibrillar myopathy 1
Species: Rattus norvegicus
Database: Rat Genome Database disease ontology annotations
Description: A myofibrillar myopathy that has material basis in heterozygous, homozygous, or compound heterozygous mutation in the desmin gene on chromosome 2q35.
Identifier: DOID:0080092
Synonyms: arrhythmogenic right ventricular cardiomyopathy 7; arrhythmogenic right ventricular dysplasia, familial, 7; ARVC7; ARVD7; autosomal recessive limb-girdle muscular dystrophy due to desmin deficiency; autosomal recessive limb-girdle muscular dystrophy type 2R
Parent terms: is a arrhythmogenic right ventricular cardiomyopathy; is a autosomal dominant disease; is a myofibrillar myopathy; is a autosomal recessive limb-girdle muscular dystrophy
Evidence codes: ISO sequence orthology; ISS sequence or structural similarity

Genes annotated directly (5):
- Sftpc (surfactant protein C): ISO from ClinVar PMID:25741868
- Ldb3 (LIM domain binding 3): ISS from MouseDO
- Des (desmin): ISO from OMIM; ISO from ClinVar PMID:10430757; ISO from CTD PMID:20718792; 2 more
- Chchd10 (coiled-coil-helix-coiled-coil-helix domain containing 10): ISO from ClinVar PMID:25741868
- Ttn (titin): ISO from ClinVar PMID:25741868
